# Rprd1a

Organism: Mus musculus
Source: miEAA, miRTarBase mature

microRNAs (12):
mmu-miR-150-5p, mmu-miR-3470b, mmu-miR-5125, mmu-miR-3110-5p, mmu-miR-673-5p, mmu-miR-139-5p, mmu-miR-3471, mmu-miR-1981-5p, mmu-miR-27b-3p, mmu-miR-5127, mmu-miR-1971, mmu-miR-27a-3p
